Set: SBC5
Species: Homo sapiens
Database: Harmonizome dataset CCLE Cell Line Gene Mutation Profiles
Set type: cell line
Association: gene-cell line associations by mutation of gene in cell line
Measurement: gene mutation by hybrid capture sequencing

Genes (104):
DVL1, RANBP9, MAP3K21, EDN1, TEC, EPHA6, MAP2K6, ITGAV, INHBA, RIPK3, CASP9, WLS, TP53, HERC2, MYB, MAP3K20, GAS7, CHIC2, PIK3C2G, TGFB2, HIPK4, TRIM24, TTN, MYH11, CLTCL1,
SLC45A3, TG, AAK1, STIL, NR1H2, FGFR2, FLI1, MAF, FLNC, PAX3, LATS2, PKN1, AKAP12, EXT1, GRIA3, NCOA3, PDE4DIP, GUCY2C, ROBO2, ETV1, MAP3K4, RBPJ, KMT2C, NEK11, KLK7,
PKHD1, ADGRG4, CIITA, LIF, PRRX1, STK31, EPHA3, HSP90B1, CDK11B, EHBP1, MAP3K1, ITK, ALPK2, MYCL, CHRNA5, NEK3, TP63, TMEM123, CSF1R, ATF1, BTG1, PCDH15, ILK, SMARCA4, ATP11A,
FLT3, HDAC2, PRKG1, HNF1A, MAPK7, NPM1, VEGFC, ADAM28, ERBB2, MAML3, PALB2, AKAP9, ADAM10, ZNF217, NCAM1, NPR1, STK17A, EIF4A1, ALS2, CACNB2, FANCD2, FN1, RARB, PGR, CNTN6,
SUZ12, DGKB, CIT, NF1
